Organism: Homo sapiens
Source: ChEA3 tissue library, upper GI
Content: genes co-expressed with the factor in samples of this tissue

Co-expressed genes (300):
ZNF534, GPR88, AC098614.1, RP11-123M21.2, RPL7AP71, RP11-680H20.1, CDC20P1, MAP3K1, RP4-641G12.3, DMXL2, ABCA6, NCKAP5L, GSTA9P, TNRC6A, RPL37P2, TMCO6, RP11-529K1.3, MMP16, PIKFYVE, MIER3, SNRPCP9, NKRF, ZGRF1, WNT9B, ZNF485,
PKD1L2, MTMR12, CHRD, C3orf38, CDH23, EMILIN2, C8orf34, PAG1, MTCO1P28, RAD17, XXBAC-B476C20.10, RCL1, RP11-8L18.2, AC005251.3, ZNF135, CTD-2396E7.7, DDX19A, INPP5B, RP11-44D5.1, RPS7P4, TCP1P1, KCNK13, MS4A6E, EBI3, NFKB1,
RPL12P31, NSMAF, RP3-341D10.1, RPL7AP30, PPP1CC, SMCHD1, CLEC4A, SRMS, FAT4, AF228730.13, RPSAP37, CTB-60B18.23, FAT3, DCANP1, RUBCNL, EIF4B, NAIP, MNDA, TBC1D26, FBXL14, NSD2, QSER1, RP11-147K6.1, AC007000.10, RPL30P7,
TPT1P10, AC009091.1, LINGO3, AMPD2, C3AR1, TRPC5, RP11-544A12.5, FAM174A, RPL21P67, ZNF222, SEMA6A, AOAH, ADARB2, RPS7P12, RP11-9D8.1, ZNF562, AZU1, HLA-DPA1, COL3A1, MAPRE2, PDE1B, TIPE2, FBN1, TCEA1P4, B4GALNT2,
RP11-24H1.1, PTCH2, RP11-3K24.3, CASQ1, AC245100.1, ZNF141, BRINP1, LAGE3P1, HLA-DRB4, ARHGAP31, LILRB5, RPL23AP43, RP4-597J3.1, HECTD2, RPS18P12, AP004290.1, CALHM6, FOXRED1, MRPS30, PDGFRA, INSL6, LNX2, OR2A42, ADD3, AP000769.1,
MEF2A, SOX5P1, PRKAR1A, ZFP62, RP11-372E1.1, TAS2R31, NUTM1, AC068657.2, ZBTB37, CATSPER3, RTP1, RP11-43D4.2, SPNS3, COL4A1, LGMN, C19orf84, RP11-428P16.3, CD74, PLCG2, GPBAR1, ANKZF1, SAMSN1, MACF1, FAT1, CCR2,
AC079807.3, ZNF436, ZEB2P1, ZSWIM4, RP11-252I14.1, MAP3K8, CD300A, SLC25A52, RP11-365F18.3, MPEG1, AC006386.1, AC012005.1, RGPD6, INSR, BIRC6, C8orf58, CLTRN, HLA-DRA, SLC16A12, BMS1P10, CD48, ELP3, BMS1P16, P3H2, RPL12P41,
PTPRC, RP11-501M7.1, EPS15, RP11-576C12.1, FTLP2, RP11-133N21.7, FBN2, ACER3, RP11-175B9.3, RGS2, FREM2, TAS2R20, AOX2P, TAS2R19, RP11-685B14.1, PEX39, OR7E109P, DST, CERS6, NAGA, CD200R1, ARHGAP42, CTB-78O21.1, RANBP2, DDX52,
DDX25, RP11-673D15.9, CCKAR, GRAPL, SESN1, EEF1A1P9, ETV6, KIDINS220, CAPRIN2, GATM, TMEM131L, GEN1, SMG1, AL031664.1, TTLL13, PLEKHG7, C1GALT1P1, CTD-2566J3.2, CTB-47B8.5, S100G, RARS2, SLC6A11, DNAJA4, PIGZ, CYBB,
RPL23AP29, YIPF5, TLR4, USP34, ENTPD2, SNRPGP18, GABPA, RP11-575G13.2, CSF2RA, RP11-551L14.7, TNKS2, MRPS9, FAM86B2, AC008753.3, ZNF484, SSX5, CLIC1P1, TPR, AP004289.2, AC098828.3, STRN4, RPS27AP2, NCOA5, GPS2P2, MIB1,
ADAP2, ADGRD1, ADGRD2, PHKB, SMAD2, TRIM60, TBX18, LRBA, CDYL2, CLEC4M, UBA7, SPAAR, CTD-2528L19.4, SSPN, DCHS2, NRP1, TRIM2, NPL, MED13L, GATD3, RP11-225N10.3, LIFR, FAUP1, SHE, RPL12P28,
COL4A5, AC006994.1, RLIG1, RP11-242C24.2, MS4A7, PRLR, ZMYM1, H4C6, CTD-2036J7.1, SPTBN1, OR2A1, RTBDN, LRRC25, RIN3, SF3B1, IRF8, RPS18P6, CPLX4, ZBTB10, TREX2, CLIC4, SLC40A1, PTCD3, CCDC91, PHF14

Transcription factor: ZNF772 (zinc finger protein 772)
